Structure: noninvoluting endocytic marginal cell cluster
Species: Danio rerio
Database: Alliance of Genome Resources curated wild-type expression
Description: The NEM cell cluster lies in a superficial position of the dorsal blastoderm margin encompassing EVL cells and one or two layers of underlying deep cells. Unlike other marginal blastomeres, cells in this cluster do not participate in involution.
Identifier: ZFA:0001126
Synonyms: NEM; noninvoluting endocytic marginal cells
Parent terms: is a portion of tissue; part of margin
Aspect: zebrafish anatomy

Genes expressed here (3):
- foxj1a (forkhead box J1a): (Blastula:30%-epiboly, RNA in situ) PMID:18956329
- rbp7a (retinol binding protein 7a, cellular): (Blastula:Sphere, RNA in situ) PMID:20398800
- trib3 (tribbles pseudokinase 3): (Blastula:30%-epiboly, RNA in situ) PMID:24292884; (Gastrula:50%-epiboly, RNA in situ) PMID:24292884
